Organism: Gallus gallus
Source: Gene Ontology annotations
Aspect: biological process
Evidence codes: IEA electronic annotation

Genes annotated directly (1):
- ATF6B (activating transcription factor 6 beta): involved in, IEA

GO term: positive regulation of ATF6-mediated unfolded protein response
Any process that activates or increases the frequency, rate or extent of the ATF6-mediated unfolded protein response.
Identifier: GO:1903893
Synonyms: positive regulation of activating transcription factor 6 signaling in unfolded protein response; positive regulation of ATF6 branch of UPR; positive regulation of endoplasmic reticulum unfolded protein response; ATF6 signaling; positive regulation of UPR signaling by ATF6 stress sensor; up regulation of activating transcription factor 6 signaling in unfolded protein response; up regulation of ATF6 branch of UPR
Parent terms: is a positive regulation of endoplasmic reticulum unfolded protein response; is a regulation of ATF6-mediated unfolded protein response
Regulates: positively regulates ATF6-mediated unfolded protein response
